# GO0006006 glucose metabolic process

Organism: Rattus norvegicus
Source: miEAA, miRWalk GO mature

microRNAs (4):
rno-let-7a-5p, rno-miR-18a-5p, rno-miR-24-3p, rno-miR-375-3p
